Gene list: teratocarcinoma cell line
Species: Homo sapiens
Database: Harmonizome dataset TISSUES Text-mining Tissue Protein Expression Evidence Scores
Set type: tissue
Association: protein-tissue associations from automated text-mining of biomedical literature
Measurement: association by text-mining

Genes (737):
RARS1, GATA4, MEOX1, JUN, ASCL1, NEUROD2, MEF2C, HOXA1, NANOG, FUT4, HOXB1, NIF3L1, CYP26A1, FGF4, ZFP42, PAGR1, FOS, BMP4, FAM177A1, CRABP1, NKX2-5, WNT3A, MYOD1, DAB2, HOXA5,
WNT1, JDP2, RARG, PAX3, PINX1, NDN, SOX2, VCL, NEUROG1, NES, AFP, HOXD4, NEUROD1, ETV4, GLI2, RARB, POU3F2, MORN1, RARA, PHC1, MNX1, RBP2, PLG, RXRA, CLDN6,
FN1, HNF4A, HOXB2, NR6A1, BDP1, PRDM12, GDF3, CDH1, NID1, ZNF536, LRP2, H1-0, TAF1A, REST, ZFP57, GPAA1, UTF1, ZFHX3, MEF2A, TAF1C, SMARCA4, ODF2, DVL3, RNF4, TP53,
CREB1, SNW1, MYH6, MAP2, PEBP4, MYOG, YY1, FOXC1, ACTL6A, SP1, AJUBA, ZNF451, SOX6, CFAP20, RGS8, KRT18, OSBPL7, NCOA3, CREBBP, NRIP1, ASB5, GATA6, CRABP2, CBX5, LGALS4,
WNT5B, ACTG1, DYRK4, EP300, NR2F1, NEUROG2, ULK3, CELF2, ACTB, LAMA1, RNF10, MYEF2, CTDSP1, DNMT3B, GJA1, AXIN1, TAF10, TCF3, RETSAT, QRSL1, USP44, LYRM1, SHH, LGALS7, PREPL,
CDH2, EVX2, FOXQ1, BICC1, TH, CAVIN3, WNT3, CCNL2, HDAC9, MTF2, HNF1B, PSEN1, JUND, MAZ, RHOXF1, ST3GAL6, EYA2, BMP2, GTF2B, GBX2, ELF3, ADAM23, FABP3, PCGF1, PAX6,
GFAP, HRAS, DIXDC1, CBX3, EPB41L4A, OTX2, IGF2BP1, SAP18, POU3F3, FRS3, ETS1, NR2F6, SSBP3, HDAC3, G3BP1, HHLA1, GLB1, PLAT, ASXL1, TJP3, B4GALT6, STRA8, COPS2, CTNNA2, H3-7,
H3-3A, H3-3B, GRIK1, REL, CDK12, ST6GALNAC3, BCO2, WNT9B, THBD, MSN, ST8SIA4, OSBPL3, ACVR2B, CDC42, NR2F2, CDX1, CTNNB1, FRMD7, ULK2, ID1, SERPINH1, ZHX1, GTF2F1, BAP1, SRC,
DUOXA1, KDM6B, DNMT1, BOP1, ACTN1, JADE1, ELAVL4, TBP, DES, MSX1, SRSF4, DVL1, ADNP, WNT6, NOSTRIN, JUP, CYFIP1, MYF5, GTF2I, CCT3, PHF8, ATCAY, UACA, MECOM, MAPK4,
PRMT5, SRF, ETS2, NGF, PLEKHM3, PBX1, FGF1, KLF10, E2F5, FOXA2, HOXB5, TBX5, CCT6A, LYPD1, HOXA4, SYNJ2, ZNF91, ADAM28, CTSA, ACHE, ELAVL2, HOXB13, TTR, TNNT2, DVL2,
LMNA, FOXM1, MAP3K7, ZNF202, LRRC4, DDIT3, TAB1, U2AF1, HOXA3, SMAD4, TJP2, EPHB1, SPTLC3, MAP3K12, MXD1, FOXA1, GSTM2, E4F1, CHKA, SOX17, MMP10, FOLR1, PXT1, TAGLN, CASP3,
ELP3, LAMP1, GRIN1, PDLIM4, PEBP1, SOX15, HLA-B, ACTC1, SHROOM3, NOG, HES5, YAP1, SALL2, ZNF699, ATP8A1, FUBP1, MEF2D, FST, KDM3A, SIX1, SOX11, RBBP6, ZBTB14, MLLT3, CYP26C1,
CCT5, SUZ12, NR2C1, TAL2, CEND1, LAMP2, KLF13, PRPF19, LRP5, BMPR1A, CER1, B4GALNT1, MDM2, YWHAE, EMB, APBB1, CDK2, TACC1, AFDN, ELP2, MYLK2, ALPG, MYO6, SH3RF1, COL4A1,
ALPL, ALPP, HSPA14, SEC61A1, FGF8, ALDH1A2, EMP3, ADAR, CCND2, GTF2IRD1, CADM3, KRT8, NOTCH1, NR1D2, RBMY1A1, MEIS1, SMN2, RBP1, SYP, DOT1L, GRIA2, AFF1, MC1R, PBX3, BSX,
MAPT, WAC, RDH10, RXRB, SOX1, LIN9, SMAD6, DIAPH2, ZKSCAN7, PIGT, ST18, DENR, TCOF1, EWSR1, DKK3, WNT10A, CLDN7, JUNB, OSTM1, FGFR2, SNRNP200, MYC, DNMT3A, CDK13, EMP1,
TGFB1, SP3, TNNI3, FKBP7, FKBP9, TLE3, TJP1, IRF2, NEFH, PCSK9, FOXC2, TP53BP2, TEAD4, MFAP5, EPHA6, LAMB1, GALNT1, DAAM1, ACVR2A, FKBP6, SETX, SMARCA2, CUX2, GNAI2, MBOAT2,
ID2, CDK5, CLTB, PAX7, GAP43, MDK, FURIN, PCSK6, SPAG9, TUBA1A, CDKN1A, MAGED1, UBE2L3, FKBP3, UBE2B, MSX2, DTNB, KDM5A, RBPJ, LMAN1, MMP24, NR5A2, RTN1, MYRF, WNT7A,
ZNF85, CHAT, CDK9, HLA-G, CCT4, NR3C1, E2F6, ANXA11, SOX13, RDX, GAS2, NPM1, CDC34, TRIM28, NELL2, PAX4, LEF1, NSG2, PBX2, BNIP2, ANOS1, TRIM24, BRD2, RHAG, PGM2,
CCND3, GDAP1, SEPTIN5, FNDC5, RANBP1, WNT11, SEPTIN3, SRSF3, CAVIN2, ANXA5, TOB1, WNT8A, EFNB1, RPS2, BMPER, TFAP2B, CIB1, TAGLN2, PTPRA, KDM5C, DDX19B, TIAL1, E2F4, SEBOX, TAF1L,
ZNF423, SMARCC1, PKM, MIR145, TTK, CDK4, CDK6, PRSS50, MECP2, SPTLC2, LRP6, RXRG, FOSB, TCF4, HSP90AA1, FZD1, SLC22A4, FKBP10, PCGF2, HOXB9, B2M, EPHB2, DPP6, HDAC4, TENT4A,
ENPP2, NEUROG3, TBPL1, HSPA9, OSBP, STRA6, SRY, SYVN1, HOXB3, CCL4, SOX3, NEFM, TACR1, HOXB6, PIWIL2, GLI3, NR0B1, FABP5, POLR2A, DKKL1, MTSS1, TAF1, LMNB1, FOXH1, SDC3,
PDCD4, MUC7, GATA5, MAPK7, DROSHA, DGCR8, GFRA1, PODXL, PIWIL1, GADD45G, CD59, BUB1, SOX9, PBK, CDC20, CDC25B, EOMES, PHGDH, C5AR1, S100A4, IGFBP5, DNTT, BSG, TLR6, VCP,
GPC6, NDUFB11, HSPA5, CR1, GDNF, MARCKS, TPI1, BCL2, GPC5, ELANE, BAX, TPM3, CDKN1C, HAND1, ENO1, GADD45A, PTGDS, BIRC3, DSP, RERE, LAMC1, CASP9, TAP1, MIXL1, NXN,
NR5A1, FOSL2, FUCA1, PIAS2, NECTIN1, GPC4, ISL1, FZD8, FKBP2, MXD4, TRNAU1AP, WNT8B, SIAH2, MARCKSL1, GLRA1, SCRT1, B4GALT1, DIABLO, KHSRP, FZD10, SORBS1, CTNND2, SMN1, HOXC8, KAT2B,
MXI1, OCLN, CASP8, LPCAT3, P2RX2, INA, STIP1, MAP4K4, DNASE1, ATF1, GAD1, ID3, HDAC1, HNMT, NFIB, MACF1, EPHA2, MAX, RELA, CTNNA1, MYH10, PPARD, UBTF, APRT, PALS1,
CTBP2, NFIA, AIFM1, SCGB1D1, FBP1, ARNT2, MAPK10, DUOX1, OXTR, RCOR1, TICAM2, PXN, IL6ST, THRA, CHRNA4, PPIA, RND3, TUBB, CENPB, RNF112, SMAD2, SGCE, NUP214, GANC, VEZF1,
PPARA, MMP11, LDLR, TDG, CNBP, THRB, LGALS3, CKAP2, GRIA4, NFIC, ESCO2, SIRT7, IHH, FZD2, NFIX, JAM3, HIF3A, SIAH1, HES6, ASCL2, CRYZ, NPPA, CDH6, GAS1, TRPM3,
STX3, ESR2, BMPR2, SET, TF, SORL1, SIX5, MED1, ARID1A, THBS4, TLE1, CUL3, EFNA2, MYBL2, PRC1, MYL3, PEG3, BRD4, LALBA, ERVW-1, H4C15, H4C8, H4C11, H4C12, H4C3,
H4C2, H4C1, H4C9, H4C6, H4C5, H4C4, H4C14, MED28, SDHAF2, H4C13, H4C16, PTCH1, ADGRE5, EPO, SP100, XIAP, GAD2, TMSB10, PLS1, CYP26B1, MIP, CDKN1B, SNORA29, GCNT1, GSTA3,
CDON, GSTA4, GSTA2, GRB7, TMEM132D, RAE1, NUP98, BCKDHB, HNRNPU, TSC22D3, GSTA1, NEXN
